Organism: Saccharomyces cerevisiae S288C
Source: Gene Ontology annotations
Aspect: cellular component
Evidence codes: IBA biological aspect of ancestor; IDA direct assay; IEA electronic annotation; IMP mutant phenotype; IPI physical interaction

Genes annotated directly (4):
- CSM1 (Csm1p): part of, IDA PMID:12689592; IPI PMID:16990132; IEA; IBA
- HRR25 (serine/threonine protein kinase HRR25): part of, IDA PMID:16990132; IMP PMID:16990132; IPI PMID:16990132; IPI with MAM1 PMID:16990132
- LRS4 (Lrs4p): part of, IDA PMID:12689592; IPI PMID:16990132
- MAM1 (Mam1p): part of, IDA PMID:12689592; IPI PMID:16990132

GO term: monopolin complex
A protein complex required for clamping microtubule binding sites, ensuring orientation of sister kinetochores to the same pole (mono-orientation) during meiosis I. In the yeast S. cerevisiae this complex consists of Csm1p, Lrs4p, Hrr25p and Mam1p; in S. pombe Psc1 and Mde4 have been identified as subunits.
Identifier: GO:0033551
Parent terms: is a protein-containing complex; part of kinetochore
